# UGCAGAG

Organism: Homo sapiens
Source: miEAA, miRBase Seed family mature

microRNAs (1):
hsa-miR-3678-3p
